# GTPase activator activity

Organism: Sus scrofa
Source: Gene Ontology annotations
Aspect: molecular function
Evidence codes: IBA biological aspect of ancestor; IDA direct assay; IEA electronic annotation; ISS sequence or structural similarity

Binds to and increases the activity of a GTPase, an enzyme that catalyzes the hydrolysis of GTP.

Genes annotated directly (4):
- FLCN (folliculin): contributes to, IBA | enables, IEA
- NPRL2 (NPR2 like, GATOR1 complex subunit): contributes to, IBA | enables, IEA
- RALGAPA1 (Ral GTPase activating protein catalytic subunit alpha 1): enables, IDA PMID:19520869; IEA; IBA
- RGS2 (regulator of G protein signaling 2): enables, ISS; IBA; IEA

Genes annotated directly: enables, IEA (66):
- CHML (CHM like Rab escort protein)
- EVI5 (ecotropic viral integration site 5)
- ARHGAP12 (Rho GTPase activating protein 12)
- FAM13B (family with sequence similarity 13 member B)
- DEPDC1B (DEP domain containing 1B)
- MYO9B (myosin IXB)
- RIN2 (Ras and Rab interactor 2)
- JUN (Jun proto-oncogene, AP-1 transcription factor subunit)
- ANKRD27 (ankyrin repeat domain 27)
- STARD13 (StAR related lipid transfer domain containing 13)
- HTR2B (5-hydroxytryptamine receptor 2B)
- LARS1 (leucyl-tRNA synthetase 1)
- NRP1 (neuropilin 1)
- SGSM1 (small G protein signaling modulator 1)
- ARFGAP1 (ADP ribosylation factor GTPase activating protein 1)
- GAPVD1 (GTPase activating protein and VPS9 domains 1)
- DOCK5 (dedicator of cytokinesis 5)
- DAB2IP (DAB2 interacting protein)
- GMIP (GEM interacting protein)
- RIN3 (Ras and Rab interactor 3)
- MYO9A (myosin IXA)
- GNAQ (G protein subunit alpha q)
- ECT2 (epithelial cell transforming 2)
- RALGAPB (Ral GTPase activating protein non-catalytic subunit beta)
- RINL (Ras and Rab interactor like)
- TBCC (tubulin folding cofactor C)
- AGFG2 (ArfGAP with FG repeats 2)
- PLEKHG6 (pleckstrin homology and RhoGEF domain containing G6)
- ARFGAP3 (ADP ribosylation factor GTPase activating protein 3)
- ALS2CL (ALS2 C-terminal like)
- DOCK3 (dedicator of cytokinesis 3)
- LRRK2 (leucine rich repeat kinase 2)
- SIPA1L1 (signal induced proliferation associated 1 like 1)
- RABEP2 (rabaptin, RAB GTPase binding effector protein 2)
- DOCK4 (dedicator of cytokinesis 4)
- FAM13A (family with sequence similarity 13 member A)
- OCRL (OCRL inositol polyphosphate-5-phosphatase)
- RGS6 (regulator of G protein signaling 6)
- SMAP2 (small ArfGAP2)
- ARHGEF16 (Rho guanine nucleotide exchange factor 16)
- SMCR8 (SMCR8-C9orf72 complex subunit)
- PIK3R2 (phosphoinositide-3-kinase regulatory subunit 2)
- INPP5B (inositol polyphosphate-5-phosphatase B)
- TBC1D30 (TBC1 domain family member 30)
- PDGFRB (platelet derived growth factor receptor beta)
- RGS10 (regulator of G protein signaling 10)
- EVI5L (ecotropic viral integration site 5 like)
- ALS2 (alsin Rho guanine nucleotide exchange factor ALS2)
- RABGEF1 (RAB guanine nucleotide exchange factor 1)
- ARHGEF12 (Rho guanine nucleotide exchange factor 12)
- CHM (CHM Rab escort protein)
- RASGRP3 (RAS guanyl releasing protein 3)
- ARHGAP21 (Rho GTPase activating protein 21)
- AGFG1 (ArfGAP with FG repeats 1)
- ABR (ABR activator of RhoGEF and GTPase)
- VPS9D1 (VPS9 domain containing 1)
- ARHGAP22 (Rho GTPase activating protein 22)
- RABEP1 (rabaptin, RAB GTPase binding effector protein 1)
- ADGRB3 (adhesion G protein-coupled receptor B3)
- ARAP3 (ArfGAP with RhoGAP domain, ankyrin repeat and PH domain 3)
- DEPDC5 (DEP domain containing 5, GATOR1 subcomplex subunit)
- CDC42EP2 (CDC42 effector protein 2)
- ARHGAP20 (Rho GTPase activating protein 20)
- RAPGEF2 (Rap guanine nucleotide exchange factor 2)
- ARRB1 (arrestin beta 1)
- DOCK2 (dedicator of cytokinesis 2)

Genes annotated directly: enables, IBA (41):
A0A4X1SMP0 A0A8W4FQS3 DEPTOR ELMOD1 GRTP1 IQGAP1 IQGAP2 IQGAP3 LLGL2 LOC100624152 LOC110258247 LOC110258919 PREX1 RASAL2 RASAL3 RGS11 RGS13 RGS17 RGS19 RGS21 RGS4 RGS5 RGS8 SEC23A SEC23B
STXBP5 STXBP5L TBC1D1 TBC1D12 TBC1D13 TBC1D16 TBC1D17 TBC1D22A TBC1D22B TBC1D2B TBC1D5 TBC1D8B TBC1D9 TBC1D9B TBCK THY1

Genes annotated directly: enables, IBA; IEA (51):
- ARHGAP1 (Rho GTPase activating protein 1)
- ARHGAP11A (Rho GTPase activating protein 11A)
- ARHGAP15 (Rho GTPase activating protein 15)
- ARHGAP18 (Rho GTPase activating protein 18)
- ARHGAP19 (Rho GTPase activating protein 19)
- ARHGAP23 (Rho GTPase activating protein 23)
- ARHGAP24 (Rho GTPase activating protein 24)
- ARHGAP25 (Rho GTPase activating protein 25)
- ARHGAP27 (Rho GTPase activating protein 27)
- ARHGAP28 (Rho GTPase activating protein 28)
- ARHGAP29 (Rho GTPase activating protein 29)
- ARHGAP30 (Rho GTPase activating protein 30)
- ARHGAP31 (Rho GTPase activating protein 31)
- ARHGAP32 (Rho GTPase activating protein 32)
- ARHGAP33 (Rho GTPase activating protein 33)
- ARHGAP35 (Rho GTPase activating protein 35)
- ARHGAP36 (Rho GTPase activating protein 36)
- ARHGAP39 (Rho GTPase activating protein 39)
- ARHGAP4 (Rho GTPase activating protein 4)
- ARHGAP45 (Rho GTPase activating protein 45)
- ARHGAP5 (Rho GTPase activating protein 5)
- ARHGAP6 (Rho GTPase activating protein 6)
- ARHGAP8 (Rho GTPase activating protein 8)
- ARHGAP9 (Rho GTPase activating protein 9)
- DLC1 (DLC1 Rho GTPase activating protein)
- EXPH5 (exophilin 5)
- NF1 (neurofibromin 1)
- PREX2 (phosphatidylinositol-3,4,5-trisphosphate dependent Rac exchange factor 2)
- RABGAP1 (RAB GTPase activating protein 1)
- RABGAP1L (RAB GTPase activating protein 1 like)
- RACGAP1 (Rac GTPase activating protein 1)
- RASA1 (RAS p21 protein activator 1)
- RGS1 (regulator of G protein signaling 1)
- RGS16 (regulator of G protein signaling 16)
- RGS18 (regulator of G protein signaling 18)
- RGS9 (regulator of G protein signaling 9)
- SGSM3 (small G protein signaling modulator 3)
- SRGAP2 (SLIT-ROBO Rho GTPase activating protein 2)
- SRGAP3 (SLIT-ROBO Rho GTPase activating protein 3)
- STARD8 (StAR related lipid transfer domain containing 8)
- SYDE1 (synapse defective Rho GTPase homolog 1)
- SYDE2 (synapse defective Rho GTPase homolog 2)
- SYNGAP1 (synaptic Ras GTPase activating protein 1)
- TBC1D10A (TBC1 domain family member 10A)
- TBC1D10B (TBC1 domain family member 10B)
- TBC1D15 (TBC1 domain family member 15)
- TBC1D2 (TBC1 domain family member 2)
- TBC1D21 (TBC1 domain family member 21)
- TBC1D25 (TBC1 domain family member 25)
- TBC1D7 (TBC1 domain family member 7)
- USP6NL (USP6 N-terminal like)

Genes annotated directly: enables, IEA; IBA (50):
ACAP1, ACAP2, ACAP3, ADAP1, ADAP2, AGAP1, AGAP2, AGAP3, ARAP1, ARAP2, ARFGAP2, ARHGAP10, ARHGAP17, ARHGAP26, ARHGAP42, ARHGAP44, ASAP1, ASAP2, ASAP3, BCR, CHN1, CHN2, F1S1S8, GARNL3, GIT1,
GIT2, OPHN1, RAB3GAP1, RALBP1, RALGAPA2, RANGAP1, RAP1GAP, RAP1GAP2, RASA2, RASA3, RASAL1, RGS12, RGS14, RP2, SGSM2, SH3BP1, SIPA1, SIPA1L2, SIPA1L3, SMAP1, SRGAP1, TAGAP, TBC1D20, TBCD, TSC2

Identifier: GO:0005096
Synonyms: GAP activity
Parent terms: is a enzyme activator activity; is a GTPase regulator activity
